Relations of Homo sapiens CD248 in curated interaction databases, through Pathway Commons

CD248 interacts with BAG6 (IntAct) [PMID 32814053]; ICAM5 (IntAct) [PMID 32814053]; KLF11 (IntAct) [PMID 32814053]; LGALS3BP (BioGRID) [PMID 18490383]; LSAMP (IntAct) [PMID 32814053]; MAPK3 (IntAct) [PMID 32814053]; TFAP2C (IntAct) [PMID 24835590].